Organism: Mus musculus
Source: Gene Ontology annotations
Aspect: cellular component
Evidence codes: IBA biological aspect of ancestor; IEA electronic annotation; ISO sequence orthology; TAS traceable author statement

Genes annotated directly (4):
- Stub1 (STIP1 homology and U-Box containing protein 1): part of, TAS PMID:16307917
- Ube2n (ubiquitin-conjugating enzyme E2N): part of, IEA; ISO
- Ube2v1 (ubiquitin-conjugating enzyme E2 variant 1): part of, IBA; ISO
- Ube2v2 (ubiquitin-conjugating enzyme E2 variant 2): part of, IBA

Further genes annotated to more specific terms (4):
- Rnf20 (ring finger protein 20)
- Rnf40 (ring finger protein 40)
- Ube2a (ubiquitin-conjugating enzyme E2A)
- Ube2b (ubiquitin-conjugating enzyme E2B)

GO term: ubiquitin conjugating enzyme complex
Any complex that possesses ubiquitin conjugating enzyme activity.
Identifier: GO:0031371
Parent terms: is a intracellular protein-containing complex; is a transferase complex
Child terms with annotated genes: UBC13-MMS2 complex (3); HULC complex (4)
